LSM14B (Homo sapiens): relations recorded in curated interaction databases

LSM14B interacts with ACTA1 (IntAct) [PMID 26184334]; AGO2 (BioGRID) [PMID 29395067]; ATXN2 (IntAct) [PMID 26184334]; ATXN2L (IntAct) [PMID 26184334]; AURKA (BioGRID) [PMID 32989298]; B2M (IntAct) [PMID 28169297]; BAP1 (BioGRID) [PMID 35446349]; BHLHA15 (IntAct/BioGRID) [PMID 28514442, 33961781]; BMI1 (IntAct/BioGRID) [PMID 34316702]; C1QBP (IntAct/BioGRID) [PMID 26184334, 35271311]; CAPRIN1 (BioGRID) [PMID 29395067]; CAPZB (BioGRID) [PMID 35831314]; CASP3 (IntAct/BioGRID) [PMID 28514442, 33961781]; CFTR (IntAct) [PMID 31324722]; CHCHD10 (IntAct/BioGRID) [PMID 28514442]; CHCHD2 (BioGRID) [PMID 33961781]; CILK1 (IntAct/BioGRID) [PMID 26186194, 28514442, 33961781]; CLEC3A (IntAct/BioGRID) [PMID 28514442, 33961781]; CLPX (BioGRID) [PMID 35271311]; CPEB1 (IntAct/BioGRID) [PMID 35140242]; CRB1 (IntAct) [PMID 26184334]; CSDE1 (BioGRID) [PMID 35271311]; CTNNA1 (BioGRID) [PMID 35831314]; DAZL (BioGRID) [PMID 29395067]; DCP1A (BioGRID) [PMID 29395067].
LSM14B interacts with DCP1B (IntAct) [PMID 26184334]; DCTN1 (IntAct/BioGRID) [PMID 26638075]; DDX3X (BioGRID) [PMID 29395067]; DDX54 (BioGRID) [PMID 33961781]; DDX6 (IntAct/BioGRID) [PMID 24778252, 26184334, 26186194, 28514442, 29395067, 35271311]; DHX9 (IntAct) [PMID 26184334]; EDC3 (IntAct) [PMID 26184334]; EIF4ENIF1 (IntAct/BioGRID) [PMID 26184334, 29395067, 35271311]; ESR1 (IntAct/BioGRID) [PMID 31527615]; ESR2 (BioGRID) [PMID 29509190]; EZH2 (BioGRID) [PMID 27634302]; FAM120C (BioGRID) [PMID 29395067]; FBL (BioGRID) [PMID 34079125]; FBXW7 (BioGRID) [PMID 33658012]; FUBP3 (BioGRID) [PMID 29395067]; FXR2 (IntAct/BioGRID) [PMID 26184334, 29395067]; FZR1 (BioGRID) [PMID 33306668]; G3BP1 (IntAct/BioGRID) [PMID 26184334, 26777405]; G3BP2 (IntAct) [PMID 26184334]; GEMIN5 (BioGRID) [PMID 35831314]; GFAP (IntAct) [PMID 32814053]; GTF3C2 (IntAct/BioGRID) [PMID 28514442]; HECW2 (BioGRID) [PMID 24163370]; HEXIM1 (BioGRID) [PMID 29845934]; HNRNPH1 (IntAct/BioGRID) [PMID 26184334, 26760575].
LSM14B interacts with HOMER3 (IntAct/BioGRID) [PMID 32296183]; HSP90AA1 (IntAct) [PMID 26184334]; HSPB3 (IntAct/HPRD) [PMID 16169070]; HTATIP2 (BioGRID) [PMID 35831314]; HUWE1 (IntAct/BioGRID) [PMID 26496610]; IGF2BP1 (BioGRID) [PMID 29395067]; IGF2BP2 (BioGRID) [PMID 29395067]; IPO5 (BioGRID) [PMID 35831314]; ITFG1 (BioGRID) [PMID 25437307]; IVNS1ABP (IntAct) [PMID 26184334]; JPH3 (IntAct) [PMID 32814053]; LBR (BioGRID) [PMID 35271311]; LGALS1 (BioGRID) [PMID 35271311]; LGR4 (BioGRID) [PMID 24639526]; LIN28A (IntAct) [PMID 34816099]; LSM12 (IntAct) [PMID 26184334]; LSM14A (IntAct/BioGRID) [PMID 26184334, 29395067, 35271311]; LSM2 (IntAct) [PMID 26184334]; LUC7L (IntAct/BioGRID) [PMID 26186194, 28514442, 33961781]; MAPT (IntAct) [PMID 26269332, 35063084]; MARF1 (BioGRID) [PMID 29395067]; MCRIP1 (IntAct) [PMID 26184334]; MCRIP2 (IntAct) [PMID 26184334]; MEPCE (BioGRID) [PMID 29845934]; MEX3B (BioGRID) [PMID 29395067].
LSM14B interacts with MOV10 (BioGRID) [PMID 29395067]; MYC (BioGRID) [PMID 35013218]; MYCN (BioGRID) [PMID 35013218]; NCBP3 (BioGRID) [PMID 33961781]; NTAQ1 (IntAct/BioGRID) [PMID 32296183]; NTRK1 (BioGRID) [PMID 25921289]; NUFIP2 (IntAct) [PMID 26184334]; OGT (BioGRID) [PMID 32994395]; PABPC1 (IntAct) [PMID 26184334]; PABPC3 (IntAct) [PMID 26184334]; PABPC4 (IntAct) [PMID 26184334]; PATL1 (IntAct) [PMID 26184334]; PDHB (BioGRID) [PMID 35831314]; PHF8 (IntAct/BioGRID) [PMID 26496610]; PML (BioGRID) [PMID 34795231]; POLDIP2 (BioGRID) [PMID 35271311]; POU5F1 (BioGRID) [PMID 26687479]; PPP2R1A (BioGRID) [PMID 35831314]; PRM2 (BioGRID) [PMID 33961781]; PRMT1 (BioGRID) [PMID 34728620]; PRPF31 (IntAct) [PMID 26184334]; PSMD9 (BioGRID) [PMID 33961781]; PTCH1 (BioGRID) [PMID 26885983]; RAF1 (BioGRID) [PMID 36244648]; RBMX (IntAct) [PMID 26184334].
LSM14B interacts with RECQL4 (BioGRID) [PMID 29229926]; RPL29 (IntAct) [PMID 26184334]; RPL37 (BioGRID) [PMID 33961781]; RPLP0 (IntAct) [PMID 26184334]; RPS18 (IntAct) [PMID 26184334]; RPS20 (BioGRID) [PMID 34079125]; RPS3 (IntAct) [PMID 26184334]; RYBP (IntAct) [PMID 34316702]; SEC23IP (BioGRID) [PMID 35831314]; SEMG1 (IntAct/BioGRID) [PMID 26186194, 28514442, 33961781]; SEMG2 (IntAct/BioGRID) [PMID 26186194, 28514442, 33961781]; SEPTIN9 (BioGRID) [PMID 30975701]; SFPQ (IntAct) [PMID 26184334]; SIRT3 (IntAct/BioGRID) [PMID 26186194, 28514442, 33961781]; SMC1A (IntAct/BioGRID) [PMID 26496610]; SNRNP70 (BioGRID) [PMID 29802200]; SNRPD3 (IntAct) [PMID 26184334]; SOX2 (BioGRID) [PMID 34732716]; STAU1 (BioGRID) [PMID 36232890]; TCEANC (IntAct/BioGRID) [PMID 32296183]; TDRD3 (BioGRID) [PMID 29395067]; TIPARP (BioGRID) [PMID 35439318]; TOP3B (BioGRID) [PMID 34709727]; TRIM67 (BioGRID) [PMID 36215168]; UBAP2L (BioGRID) [PMID 29395067].
LSM14B interacts with WWP2 (BioGRID) [PMID 31048545]; XPO1 (BioGRID) [PMID 26673895]; YBX1 (IntAct/BioGRID) [PMID 26184334, 35271311]; YTHDF2 (BioGRID) [PMID 29395067]; YTHDF3 (BioGRID) [PMID 29395067]; ZC3H18 (BioGRID) [PMID 29298432]; ZC3HAV1 (BioGRID) [PMID 29395067]; ZFP36 (BioGRID) [PMID 29395067]; ZMYND11 (IntAct/BioGRID) [PMID 24981860]; ZRANB1 (BioGRID) [PMID 35944360].